Zfp445 (zinc finger protein 445)
Mus musculus, DoRothEA, low-confidence levels D and E

Confidence scale: A (highest, curated) to E (lowest, predicted from motifs or co-expression)

Confidence E, positive mode of regulation (400):
Aadat, Abcd4, Abhd18, Abi2, Acin1, Acvr2a, Adar, Adcy6, Agbl3, Ago1, Ago3, Akap11, Akap8l, Akap9, Angel1, Ankar, Ankfy1, Ankrd10, Ankrd52, Ankrd6, Anks1, Apaf1, Arf2, Arglu1, Arhgap12,
Arid2, Arl10, Arnt, Atad2b, Atf7, Atm, Atp8b2, Atp9b, Atxn1, Atxn2, Atxn3, Atxn7, AW554918, Azin2, Baz2a, Bbs1, Bbs4, BC017158, Bhlhb9, Bltp1, Bptf, Braf, Brd10, Caprin2, Carf,
Casp2, Cbfa2t2, Cbx5, Ccdc14, Ccdc149, Ccdc171, Ccdc180, Ccdc93, Ccnt2, Ccp110, Cd47, Cdk13, Cdkl5, Celf1, Cenpc1, Cep164, Cep250, Cep290, Cep295, Cep44, Cep57, Cep57l1, Cep78, Cep83, Cep97,
Chd6, Chic1, Clcc1, Cmtr1, Cog5, Cplane1, Cpsf6, Crbn, Crmp1, Csrnp3, Cul7, Cyb5rl, Dcaf17, Ddhd2, Ddx17, Ddx39b, Dicer1, Dip2a, Dlg4, Dmap1, Dmtf1, Dmtf1l, Dmxl2, Dnhd1, Dnmt3a,
Dop1a, Dvl3, Eif2d, Elf2, Elp1, Emsy, Entpd1, Ep400, Epg5, Epm2aip1, Ercc3, Ercc6, Etnk1, Fam111a, Fam219b, Farp2, Fbxl13, Fbxo11, Fbxw7, Fer, Foxj3, Fubp1, Gabbr1, Galnt11, Ganc,
Garnl3, Gatad1, Gatad2b, Gk5, Glmn, Gon4l, Gpatch1, Gpatch2l, Gpatch8, Gripap1, Hectd2, Hectd4, Helz, Herc1, Hint1, Hmg20a, Ift172, Ift27, Ikbkb, Il17rd, Ino80d, Inpp4a, Ints3, Ints4, Ints6l,
Intu, Invs, Iqsec1, Kansl3, Kat6b, Kcnc4, Kctd7, Kdg4, Kdm2a, Kdm2b, Kif27, Kif3a, Kmt2a, Kmt2e, L3mbtl1, Lmln, Lnpep, Lonp2, Lrch3, Lrig2, Lrp6, Luc7l3, Maml1, Man2a2, Map3k4,
Mapkbp1, Mbd5, Mboat1, Mcm3ap, Mdc1, Mdm4, Med12, Med23, Med28, Mettl3, Mideas, Mink1, Mipol1, Mlh3, Mllt10, Mllt6, Mon2, Mpdz, Mphosph9, Mrnip, Msh5, Mtap, Mtf2, Mtx3, Napb,
Napepld, Ncbp3, Nek9, Nf1, Nfat5, Nfrkb, Nhlrc2, Nhs, Nicn1, Nipbl, Nisch, Nktr, Nomo1, Nr2c1, Nr2c2, Nsd3, Numb, Nup58, Ophn1, Otud3, Paxbp1, Pbx2, Pcid2, Pcnx2, Pcnx4,
Peak1, Phc1, Phc3, Phf12, Phf2, Phf21a, Phf8, Phip, Pias2, Pigg, Pla2g4b, Plcg1, Plekha8, Pnisr, Pofut2, Pogz, Polr3a, Ppfibp1, Ppp6r3, Ppt2, Prdm10, Prdm2, Prdm5, Prpf3, Prpf39,
Prr12, Psip1, Ptar1, Pus10, Pvrig, Rad52, Ralgapa1, Ralgps1, Rasa1, Rbfox2, Rbm12b1, Rbm12b2, Rbm25, Rbm28, Rbm41, Rbm5, Rbsn, Rev1, Rfx3, Rnf111, Rnpc3, Rpain, Rpap2, Rsbn1l, Rufy3,
Safb, Safb2, Saxo6, Scai, Sec61a2, Setd5, Setdb1, Shprh, Sin3b, Slc25a36, Slc26a11, Slc35e2, Slc60a2a, Slc60a2b, Slc60a2c, Slf2, Slx4, Snhg4, Spice1, Srrm1, Stag3, Stat2, Strada, Stx17, Sugp2,
Sun1, Syngap1, Synrg, Taf1, Tbc1d20, Tbc1d24, Tbc1d32, Tctn1, Tet1, Tet2, Tex56, Thoc1, Thoc2, Tmem131, Tmem212, Tmem63a, Tnrc6a, Tnrc6b, Tnrc6c, Traf5, Trdmt1, Trim45, Trim52, Trmt10b, Trp53bp1,
Trrap, Tsc1, Ttbk2, Ttc14, Ttc17, Ttc21b, Ttc28, Ttc3, Ttll3, Tub, Tut4, U2surp, Uba6, Ubap1l, Ubn2, Ubxn7, Unc80, Usp28, Usp45, Usp48, Usp49, Uvssa, Vps13c, Wdpcp, Wdr73,
Yeats2, Zbtb25, Zbtb26, Zbtb37, Zc3h11a, Zc3h14, Zc3h6, Zc3hav1l, Zdhhc17, Zfp14, Zfp236, Zfp248, Zfp280c, Zfp280d, Zfp292, Zfp318, Zfp346, Zfp354b, Zfp354c, Zfp397, Zfp451, Zfp457, Zfp462, Zfp516, Zfp59,
Zfp595, Zfp60, Zfp607a, Zfp607b, Zfp608, Zfp609, Zfp618, Zfp626, Zfp638, Zfp704, Zfp738, Zfp78, Zfp850, Zfp90, Zfp953, Zfp961, Zfy1, Zfy2, Zfyve26, Zkscan1, Zkscan16, Zkscan17, Zmym3, Zmym4, Zranb2
